# absent thymus cortex

Organism: Mus musculus
Source: Mouse Genome Informatics, Mammalian Phenotype annotations of single-gene genotypes

lacking the outer part of the thymus lobule which surrounds the medulla and is normally composed of closely packed lymphocytes

Genes whose perturbation gives this phenotype (4):
- Dclre1c (DNA cross-link repair 1C): Dclre1c<tm2Mcow>/Dclre1c<tm2Mcow> PMID:15699179
- Foxn1 (forkhead box N1): Foxn1<tm1Nrm>/Foxn1<tm1Nrm> PMID:14528302
- Pole4 (polymerase (DNA-directed), epsilon 4 (p12 subunit)): Pole4<tm1(KOMP)Vlcg>/Pole4<tm1(KOMP)Vlcg> PMID:29754823
- Prkdc (protein kinase, DNA activated, catalytic polypeptide): Prkdc<scid>/Prkdc<scid> PMID:6823332

Identifier: MP:0010250
Parent terms: is a abnormal thymus cortex morphology
